histone acetyltransferase activity
Homo sapiens, Harmonizome dataset GO Molecular Function Annotations 2025

Catalysis of the reaction: acetyl-CoA + histone = CoA + acetyl-histone. (Gene Ontology, GO_0004402)

Link: http://amigo.geneontology.org/amigo/term/GO:0004402
Set type: molecular function
Association: gene-molecular function associations from curated gene annotations
Measurement: association by literature curation

Genes (30):
KAT2B, TADA2A, KAT5, SRCAP, PHF10, KAT6A, MCM3AP, KAT2A, EP300, USP22, HAT1, KAT6B, BAZ1A, TAF9, GDNF, ARRB1, NAA50, NCOA3, TAF1, NAA60, BRCA2, NAA40, KAT7, CREBBP, KAT14,
ING3, CLOCK, TAF1L, KAT8, TAF10
